Shprintzen-Goldberg craniosynostosis syndrome
Homo sapiens, Enrichr library Rare Diseases AutoRIF Gene Lists

Set type: genes associated with a disease
Resource: https://amp.pharm.mssm.edu/geneshot/

Genes (9):
TGFBR2 TGFB3 GAN SKI TGFBR1 FBN1 SMAD2 TGFB2 SMAD3
